Organism: Xenopus tropicalis
Source: Gene Ontology annotations
Aspect: biological process
Evidence codes: IBA biological aspect of ancestor; IEA electronic annotation

Genes annotated directly (1):
- xpot (exportin, tRNA): acts upstream of or within, IEA | involved in, IBA

GO term: tRNA re-export from nucleus
The directed movement from the nucleus to the cytoplasm of a tRNA that was previously exported to the cytoplasm and then imported back into the nucleus. The processes of primary tRNA export and secondary export (re-export) can be distinguished because in organisms in which tRNA splicing occurs in the cytoplasm, the export of a mature tRNA must occur by re-export.
Identifier: GO:0071528
Synonyms: tRNA reexport from nucleus
Parent terms: is a tRNA export from nucleus
